positive regulation of chemokine (C-X-C motif) ligand 1 production
Macaca mulatta, Gene Ontology annotations

Any process that activates or increases the frequency, rate or extent of chemokine (C-X-C motif) ligand 1 production.

Identifier: GO:2000340
Synonyms: positive regulation of CXCL1 production; positive regulation of KC production; positive regulation of keratinocyte derived chemokine production; positive regulation of SCYB1 production
Parent terms: is a positive regulation of chemokine production; is a regulation of chemokine (C-X-C motif) ligand 1 production
Regulates: positively regulates chemokine (C-X-C motif) ligand 1 production
Aspect: biological process
Evidence codes: IEA electronic annotation

Genes annotated directly: involved in, IEA (4):
- IL17F (interleukin 17F)
- TRPV4 (transient receptor potential cation channel subfamily V member 4)
- IL17RA (interleukin 17 receptor A)
- IL17A (interleukin 17A)
